microRNA set: Phf13
Species: Mus musculus
Database: miEAA, TransmiR Transcription factors precursor

microRNAs (1):
- mmu-mir-6236
